# BENZYLPENICILLIN

Organism: Homo sapiens
Source: Probes & Drugs

Targets (25):
- AMPC: biochemical pActivity 5.29
- BLA: inhibitor; covalent
- BLAR1: inhibitor; covalent
- BLAZ: inhibitor; covalent
- DACA: inhibitor; drug target
- DACB: inhibitor; drug target
- DACC: inhibitor; drug target
- FPR1 (formyl peptide receptor 1): biochemical pActivity 5.11
- FTSI: inhibitor; drug target
- HRH1 (histamine receptor H1): biochemical pActivity 5.17
- MECA: inhibitor; covalent
- MRCA: inhibitor; drug target
- MRCB: inhibitor; drug target
- MRDA: inhibitor; drug target
- OXA-10: inhibitor; covalent
- PBP3: inhibitor
- PBP4: inhibitor; covalent
- PBP5: inhibitor; covalent
- PBPA: inhibitor; covalent
- PBPC: binding agent
- POLB (DNA polymerase beta): biochemical pActivity 4.1
- PONA: inhibitor; covalent
- SLC15A1 (solute carrier family 15 member 1): substrate, inhibitor
- SLC15A2 (solute carrier family 15 member 2): substrate, inhibitor
- SLC22A8 (solute carrier family 22 member 8): substrate, inhibitor; cellular pActivity 4.01
